Organism: Schizosaccharomyces pombe
Source: PomBase single-locus phenotype annotations

Genes whose perturbation gives this phenotype (3):
- sid2 (serine/threonine protein kinase (NDR family) Sid2): sid2-250 (amino_acid_mutation, Not assayed or wild type, Enzyme assay data) PMID:16096637
- cdc25 (protein tyrosine phosphatase Cdc25): cdc25-22 (amino_acid_mutation, Not assayed or wild type, Enzyme assay data) PMID:20805322
- mto1 (gamma tubulin complex linker Mto1): mto1delta (deletion, Enzyme assay data) PMID:16096637

Phenotype: normal protein kinase activity during mitotic interphase
A molecular function phenotype in which the observed rate of a protein kinase activity is normal (i.e. indistinguishable from wild type) during interphase of the mitotic cell cycle.
Identifier: FYPO:0003332
Parent terms: is a normal protein kinase activity
